MSX2 human tf ARCHS4 coexpression
Homo sapiens, Enrichr library ARCHS4 TFs Coexp

Set type: genes whose expression correlates most with the named gene across public RNA-seq samples
Resource: http://amp.pharm.mssm.edu/archs4

Genes (299):
S100A13, SPDEF, ID3, GATA6, CLDN3, ATXN7L3B, GSC, LLGL2, XBP1, INHBB, CYP1B1, NOL12, VANGL1, SLC25A3, XAGE3, FREM2, FGFR2, BMP4, RP11-545A16.3, U2AF1, KANK4, PTK7, FOXRED2, SERPINH1, ZG16B,
BMP7, PPM1D, CRYBA4, KRT18P63, DNAJC15, EEF1G, CLTC, KRT80, ICMT, RP11-333A23.2, PIP5K1A, LIM2, PPP1R3D, RTN4RL1, LAPTM4B, LMNB2, CACNG4, FZD2, ZNF664, NACC1, SSH3, H2AX, ATF4P3, HNRNPAB, WNT2B,
RPL15P21, ATF4P2, C6orf15, GRWD1, LRIG3, SRSF9, CTC-428G20.1, IGSF3, WNT3A, RPL23AP75, ZNRF2, PTPRU, STC2, DALRD3, CTC-470C15.1, AMOT, SOST, BCAS3, TRPS1, NXN, CH507-152C13.3, R3HDM2P2, DAG1, BCL9L, NOTUM,
GNAT3, EEF1D, SLC9A2, EEF2, GLO1, FRAS1, ZNF768, FOXA1, RP11-162O14.1, LRATD2, CRYBB2, BRIP1, FAT1, FZD10, APPBP2, PLK2, AHCY, ZNF217, RPS6KB1, CRYBA1, GNGT2, MEST, TANC1, PRMT6, RPS2P48,
ZNF658B, RPL13P6, HAS2, NECTIN2, RPSAP47, TGFB2, TEAD2, RP11-162O14.2, HOXA11, COL4A5, PRSS8, TMEM132A, RPSAP14, SMAD6, HDLBP, GRHL3, NME2, IRS1, PRTG, GFER, NFATC4, TRIM28, PRLR, FAM32A, NPY2R,
EPN3, RPL8, EPHB4, FKBP4, KRT19, SERHL2, MEX3D, ADAMTS19, RP11-597A11.4, GJD3, HMGB1P44, RAD18, CYP4Z2P, WLS, TFAP2C, CRABP2, TCEAL9, ESR1, TPT1P3, RP11-449H3.1, DNAJC5, L3MBTL4, AKT1, DDR1, PTBP1,
KRT8, TEAD3, NPM1P22, JADE3, PDCD5, ZNRF3, NKX1-2, CRYAA, CMTM4, TJP1, OVOL1, DCPH1, MSX2P1, PDCD5P2, UBFD1, RPL24P4, PLPBP, PLXNA1, YAP1, MDK, NHSL3, CSDE1, CKAP4, CYB561, RHOBTB3,
KDELR1, MYBL2, CHPF, GUCD1, FIBCD1, ID1, SF3B3, CLDN4, STARD10, HAND1, GATA3, AMOTL2, ZNF703, RPLP0, IPO4, TSKU, USP32, MAZ, CPOX, PDCL, RPS4X, SPACA9, SLC27A4, CDH1, MIP,
HSPB1, PITX2, CTD-3105H18.16, KRT18, SPTSSB, CANX, KCTD15, SLC39A1, NT5C, COL4A6, EXOSC3P1, DDX28, HOXC11, PHB1, KAZALD1, RP11-534L6.3, LAMB1, DPY19L1, HOXC13, RPL7A, ARPC3P5, SEMA3C, SLC5A6, SMARCD2, RP11-587D21.1,
NHERF1, SULF2, ARHGAP11A, ESRP2, ETV3, WNT1, GRHL2, HSP90B1, TRIP6, RAD23B, LYPD6B, TEAD1, EIF4G1, ADRA2C, EIF3B, PSMD6, OR9Q1, SAPCD2, DIAPH3, IER3IP1, PTPA, FABP5P10, RP3-354N19.3, AXIN2, RAB25,
XAGE2, TPBG, GTF3C4, COLEC12, POGLUT3, TRIM37, CRYBB3, TBC1D10A, PIP, SLC1A5, P3H2, GREB1, RP11-149F8.3, STIP1P3, JPT2, HOXD13, SPINT1, AKT1S1, NRAS, SACK1H, HMGB1P21, LMX1B, TFF1, CCDC85C, KHSRP,
TSEN54, ATF4P1, GNPNAT1, TMEM64, VGLL1, CRYBB1, ALDH3B2, IGF2BP1, SAP18P2, SP6, LURAP1L, CRYGC, SACK1B, DLG5, RBBP8NL, TRGV10, CDK16, EDAR, RPL19P1, RHPN2, MAL2, SPR, JUP, PARD6B
